microRNA set: NONHSAG053409
Species: Homo sapiens
Database: miEAA, NPInter mature

microRNAs (19):
hsa-miR-106a-3p hsa-miR-106b-3p hsa-miR-20b-3p hsa-miR-299-3p hsa-miR-302a-3p hsa-miR-302b-3p hsa-miR-302d-3p hsa-miR-302e hsa-miR-372-3p hsa-miR-373-3p hsa-miR-519d-3p hsa-miR-520a-5p hsa-miR-520b-3p hsa-miR-520c-3p hsa-miR-520d-5p hsa-miR-520e-3p hsa-miR-520f-3p hsa-miR-526b-3p hsa-miR-93-3p
